# Nkx2-8 (NK2 homeobox 9)

Organism: Mus musculus
Source: TFLink, small- and large-scale evidence

Targets (1):
- Akip1 (A kinase interacting protein 1)
